Organism: Homo sapiens
Source: Probes & Drugs

Targets (9):
- FFP: biochemical pActivity 4.3
- GRM1 (glutamate metabotropic receptor 1): antagonist; biochemical pActivity 7.8; cellular pActivity 5.05
- GRM2 (glutamate metabotropic receptor 2): antagonist; biochemical pActivity 8.7; cellular pActivity 7.64
- GRM3 (glutamate metabotropic receptor 3): agonist, antagonist; biochemical pActivity 9.0; cellular pActivity 8.0
- GRM4 (glutamate metabotropic receptor 4): antagonist; biochemical pActivity 4.7; cellular pActivity 5.58
- GRM5 (glutamate metabotropic receptor 5): antagonist; biochemical pActivity 5.1; cellular pActivity 4.94
- GRM6 (glutamate metabotropic receptor 6): antagonist; biochemical pActivity 4.5; cellular pActivity 5.94
- GRM7 (glutamate metabotropic receptor 7): antagonist; biochemical pActivity 6.9; cellular pActivity 6.96
- GRM8 (glutamate metabotropic receptor 8): antagonist; biochemical pActivity 6.8

Compound: LY341495
